Organism: Mus musculus
Source: DoRothEA, low-confidence levels D and E
Confidence scale: A (highest, curated) to E (lowest, predicted from motifs or co-expression)

Confidence E, positive mode of regulation (357):
Ccar1 Nr2c2 Hycc2 Khdc4 Crebzf Abcd4 Uimc1 Dna2 Dgkh Zng1 Scaf11 Ccnl2 Cflar Rasa2 3110001I22Rik Sdr39u1 Ccdc174 Fgfr1op2 Ankrd49 Snrnp48 Zfp558 Odf2l Dcp2 Uspl1 Pde6c
Lsm8 Zfy2 Mrrf Cpsf7 Zmym6 Brd8dc Paxbp1 Cenpt Rbm4 Wsb1 Cpsf6 Rfx3 Nup160 Eed Ero1b Tpp2 Smc5 Rpap2 Zranb2 Uhrf2 Asxl1 Wdr75 Rbm26 Luc7l3 Zfp248
Eif2b4 Aarsd1 Pias3 Rbm28 Glmn Cdc16 Tubgcp4 Arih2 2410004B18Rik Txlng Nphp3 Zfp655 Fam241a Lrch3 Hypk Smad5 Zfp182 Ino80d Caprin2 Fancl Mitd1 Prpf3 Pgs1 Napb 4933427D14Rik
Cdk8 Zfp457 Dcun1d4 Luc7l Ptcd3 Trmt11 Cryzl1 Nsmce4a Ss18l1 Kat8 Fubp1 Prpf4b Srsf2 Tent4a Cramp1 Emsy Zfp322a Shfl E2f5 Hinfp Rbmxl1 Sin3b Tbrg1 Ttc13 Zfp638
Wdr33 Thoc1 Atad2b Nhlrc2 Pnn Hmbox1 Plekha8 Cdan1 5730480H06Rik Srsf7 Nr2c1 Zfp263 Fnbp4 Nod1 Zfp286 Malt1 Arglu1 Orc2 Sltm Rpain Mapkapk5 Rnf146 Ilkap Gpatch2 Ddx55
Gtf2h4 Srsf1 Gpatch2l Crlf3 Phf11c Sf3b1 Eif4enif1 Thoc2 Fam133b Nrf1 Trmt10b Zmym5 Dph7 Flvcr1 N4bp2l2 Nsd3 Washc4 Ncbp3 Ccnl1 Trmt13 Lyst Safb Pphln1 Rimklb Casd1
Srsf4 Tmem138 Setd5 Cdk13 Kctd6 Otud3 Ttc32 Rbmx Phf10 Chordc1 Donson Srrm1 Ddhd1 Tex10 Ddx39b Elf2 Clk1 Phf12 Zfp202 Zdhhc17 Dmtf1 Rsad1 Rab2b Sfswap Map3k7
Cpne8 Mbd1 Phf11d Strada Parp6 U2surp Rbm39 Tia1 Otud4 Rbm17 Nom1 Eif2b5 Rbm6 Dmtf1l Mosmo Zfp207 Ubap1l Ddx17 Dicer1 Bivm Sec61a2 Ndufaf7 Nktr Krit1 Ddx47
Zbtb26 Mettl3 Zcchc8 Wdr73 Bub3 Tbc1d20 Bclaf3 Rbak Phf11a Setd6 Cdk5rap1 Prss53 Ccnt2 Dcaf17 Pias2 Cwc25 Zfp961 Nasp Zfp445 Usp49 Akap8l Rps6kb1 Lpar6 Mutyh Polg2
Tial1 Upf3a Rbm5 Pabir2 Ttc14 Ubn2 S100pbp Dele1 Ttc21b Kin Zfp512 Fmnl3 Zfc3h1 Zfp953 Ankrd10 Taok2 Gls Arl10 Ercc5 Supt20 Zfy1 Lrch1 Cops7b Ercc3 Brd10
Zfp738 Zfp354a Dgke Vcpkmt Vamp4 Hnrnpd Csad Ptar1 Fnta Tube1 Pik3c2a Zfp451 Elk4 Maml1 Stx16 Nlk Tra2a Ago3 Ttbk2 Nup42 Trpm7 Ogfr Celf1 Zc3h11a Pcid2
Rufy2 Nisch Rev1 Anapc4 Pomt2 Myh3 Prr3 Zfp251 Ptbp2 Braf Acad8 Msantd2 Dffb Mdm4 Nol8 Sun1 Fhip2b Zfp595 Rbm19 Taf1d Mta1 Exosc8 Poli Ube2g2 Cspp1
Angel2 Crbn Ccdc66 Dtwd1 Usp45 Rsrp1 Zfp397 Arhgef7 Sugp2 Lrig2 Zfp12 Hnrnph1 Trim52 Brd8 Atxn3 Pan3 Wrap73 Mfsd8 Dcaf5 Gimap5 Gimap3 Pdcd7 Snhg4 Clk4 Mon2
Hnrnpdl Scly Pnisr Haus3 Inpp5e Phf11b Katnbl1 Iqcb1 Phykpl Med28 Papola Zfp647 Senp5 Gatad1 Klc1 Plcg1 Srsf11 Safb2 Prpf39 Cep95 Ttc17 Hook3 Rprd1a Vps54 Atxn2
Atg12 Prkrip1 Mbd4 Thumpd2 Kif27 Naa16 Cep290

Transcription factor: Zfp354b (zinc finger protein 354B)
